# TG(14:0/18:2(9Z,12Z)/24:1(15Z))

Organism: Homo sapiens
Source: Harmonizome dataset HMDB Metabolites of Enzymes
Set type: metabolite
Association: protein-metabolite associations by manual literature curation
Measurement: association by literature curation

Genes (34):
APOA1, APOA4, APOA5, APOB, APOC3, APOE, CD36, CEL, CES1, CETP, CPT1A, CPT1B, CPT2, DGAT1, DGAT2, LIPA, LIPC, LIPE, LIPF, LIPG, LPL, MGLL, MOGAT1, MOGAT2, MOGAT3,
MTTP, P4HB, PLB1, PNLIP, PNLIPRP1, PNLIPRP2, PNPLA3, PNPLA4, SLC27A1

Link: http://www.hmdb.ca/metabolites/HMDB42525
